# RLF2

Organism: Saccharomyces cerevisiae
Source: YeastEnrichr library PPI Hubs BioGRID 2018
Set type: interaction partners of the named gene

Genes (57):
ACA1, ACE2, APC4, BIK1, CAC2, CCR4, CDC27, CDC28, CDC7, CSM1, CTF19, DHH1, DYN1, ETP1, FAR8, FMP27, GZF3, HHF1, HHF2, HHT1, HHT2, IPI3, JNM1, KAP95, KEL1,
LPX2, MIF2, MPS2, MPS3, MPT5, MSI1, ORC3, ORC5, ORC6, PAC1, PGA2, POL30, RLF2, RTT106, SAS2, SAS4, SAS5, SEG2, SIR1, SLK19, SMY1, SPA2, SPC25, SPO12, SPT10,
SRP1, SRS2, SVL3, YAP6, YHL009W-A, YPR148C, YSW1
